# TCF7L1 (transcription factor 7 like 1)

Organism: Homo sapiens
Source: ChEA3 tissue library, circulatory
Content: genes co-expressed with the factor in samples of this tissue

Co-expressed genes (300):
NAA60, BCORL1, PCGF2, SUFU, CAMTA2, FOXP4, MYPOP, RAB11B, PIGZ, ENTREP3, LRFN3, ZNF580, ZNF444, TNFSF12, CCDC92, RIN3, RP11-274B21.4, RP11-274B21.3, ATF6B, CC2D1A, WIZ, KCND1, NLGN2, SH2B1, CLSTN3,
ZMIZ2, MLLT1, MAP2K7, NCKAP5L, SPPL2B, SGSH, TMEM94, TBC1D17, ZNF865, MED25, FAM234A, DLGAP4, ATN1, ATAT1, PRKACA, DNAJC4, FHIP2B, NPDC1, ULK1, MBD6, ZDHHC8, MINK1, CTDNEP1, MOSPD3, SEMA4G,
BICRA, UBALD1, GGA3, GAA, ANO8, USP21, FIZ1, GRN, FAM167B, BCL9, PRR12, VPS9D1, PRR14, EPN1, RAI1, SCAMP4, THAP8, MAPK7, MNT, RNF44, TRIM62, CYB5R3, MFAP2, PDK2, CTXN1,
SYVN1, SLC9A1, PIP5K1C, DVL3, WDTC1, CSNK1D, RTL8A, ZBTB45, NUCB1, LTBP3, CHST14, LENG8, IDUA, CEL, MED15, KAT2A, LRCH4, ENGASE, SPHK2, SORBS3, OCEL1, SCNN1D, G6PC3, TMEM256-PLSCR3, MEF2D,
RNF208, RP11-793H13.10, MAN2B1, ZNF219, ZNF513, SLC25A35, TMEM240, WBP2, BAHD1, TMEM150A, CLIP3, SAXO4, ZBTB12, WFS1, NPIPB11, TEPSIN, MAP2K5, GNB3, TESK1, RP11-5A19.5, HDAC7, TMEM175, SPPL3, PNPLA2, CRTC1,
TMEM198B, MARK4, MEF2B, NACAD, PLD3, PRKCSH, MEN1, DNAJC30, SAMD4B, SHISA4, TBKBP1, CPT1C, PCDHB4, NAGLU, EHD2, ZNF575, SULF2, ABHD4, DUSP8P5, IL32, RP13-104F24.3, EMC10, FGF17, MOB3A, ZDHHC1,
AC112497.1, ZBTB4, TMEM253, MAPK3, SAMD10, GDPD3, RP11-565P22.6, TSC22D4, KDELR1, FBRSL1, SIRPA, CTC-281F24.5, NPRL3, PGLS, AHDC1, TUBG2, TMEM127, TBC1D13, TMEM259, SETD1B, RFX1, CASKIN2, ZFHX2, IQSEC2, CFAP184,
MRTFA, TNK2, ACBD4, CNOT3, RERE, FAM171A2, TRIM8, PRMT2IP, PCED1B, SYNGAP1, HCG4P3, RARA, PSKH1, ZNF862, MMP25, DXO, PDLIM7, BCL3, GPR173, YPEL3, SETD1A, GPR137, THRA, ATP6AP1, HEBP1,
PTOV1, C11orf68, TSNAXIP1, DTX2P1, CLPTM1, SLC16A13, PCSK4, SSBP3, TNFRSF1A, SIX5, PLPPR2, VWCE, MCOLN1, PTMS, STRADA, SLC25A23, SLC26A11, CCDC159, GRINA, LRP10, ABCG4, DLG4, RP11-540D14.8, SCAF1, TRPV4,
AC018755.16, ENG, ARSA, CCDC97, VAMP2, INCA1, SP2, SCAMP2, HSPB1, RXRB, LRRC75B, TGFB1, CLDN15, SAMD14, ZNF524, INF2, NATD1, ADAMTS13, MGRN1, AC145212.2, KMT2B, KLHDC9, ZNF358, ZGLP1, JUP,
GPAA1P1, FAM193B, RP4-816N1.8, KCNC3, ZSWIM9, DYRK1B, ATP6V0C, MVB12A, AC004754.3, MTMR9LP, CD81, SSPOP, WBP1, PRAF2, SLC45A1, LCAT, EFNA4, RHOG, ANKRD11, PCNX3, BAHCC1, PANX2, NHSL3, PPP1R12C, MAP1LC3A,
PAK4, SLC38A12, PHF1, EVI5L, CTA-963H5.5, CST3, FBXL9P, MXD4, MAP3K10, GATD1, SLC44A2, D2HGDH, UCN, ERF, GSK3A, POM121, TMUB2, MPND, CCDC154, TBC1D3, RP11-274B21.2, ARHGEF17, SAP25, FAM53A, ZNF692
